# RTV1 (AT1G49480) (part 4 of 4)

Organism: Arabidopsis thaliana
Source: AGRIS AtRegNet

DAP-seq targets, PMID 27203113, continued:
ATL4, ATL43, ATL5, ATL6, ATL8, ATM, ATM1, ATM2, ATMAP4K ALPHA1, ATMAP65-6, ATMDAR2, ATMIN7, ATML1, ATMS1, AtMYB103, ATN, ATOZI1, ATP-PRT1, ATP5, ATPC2, ATPMEPCRB, ATPMEPCRC, ATPMEPCRD, ATR2, ATRPAC42,
ATRX, AtRZ-1c, ATS, ATS1, ATS3, AtS40-3, ATS9, ATSDI1, AtSec20, ATSIK, ATTPPA, ATUBC2-1, AtVEX1, ATX1, AUF1, AUF2, AUG3, AUL1, AUX1, AVA-P1, AVA-P2, AVP1, AXR1, AXR3, AXS2,
AZG1, AZG2, AZI1, B ALPHA, B120, B160, B70, BAG1, BAM1, BAM2, BAM3, BAM6, BAP1, BAP2, BARS1, BAS, BAS1, BASL, BBD1, BBX10, BBX15, BBX16, BBX19, BBX21, BBX26,
BBX28, BBX29, BBX31, BBX8, BCA3, BCA4, BCA6, BCAT-1, BCAT4, BEE1, BEE3, BEH2, BEH3, BEH4, BEL1, BEL10, BEN1, BETA-UP, BFT, BG1, BG3, BGAL1, BGAL10, BGAL12, BGAL15,
BGAL3, BGAL4, BGAL5, BGAL7, BGAL8, BGLU1, BGLU10, BGLU14, BGLU17, BGLU18, BGLU21, BGLU27, BGLU31, BGLU32, BGLU4, BGLU42, BGLU45, BGLU46, BGLU5, BGLU6, bHLH071, bHLH093, bHLH104, bHLH121, BHLH32,
BIN2, BIP1, BKI1, BLH2, BLH4, BLH5, BLH7, BLI, BLOS1, BME3, BMY2, BNQ2, BNQ3, BON2, BOP1, BOP2, BOR1, BOR5, BPA1, BPC2, BPC3, BPM1, BPM6, BPS2, BR6OX2,
BRC1, BRD4, BRG1, BRG2, BRH1, BRI1, BRIZ2, BRL1, BRL2, BRM, BRS1, BRU6, BRX, BRXL1, BRXL4, BS1, BSH, BSK1, BSK10, BSK11, BSK2, BSK5, BSK6, BSK7, BSK9,
BSL1, BSL2, BSL3, BSMT1, BT1, BT2, BTI1, BTR1L, BTS, BUB3.2, BUD2, BXL1, bZIP1, BZIP17, bZIP19, bZIP2, bZIP23, BZIP27, bZIP4, bZIP42, bZIP43, bZIP44, BZIP49, bZIP5, bZIP58,
bZIP6, BZIP60, BZIP61, bZIP70, BZIP9, BZO2H1, BZO2H3, BZS1, C/VIF1, C4H, CA2, CAC2, CAD1, CAD6, CAF1, CAF1a, CAK4, CALS1, CAM1, CAM5, CAM6, CAM7, CAM8, CAMS1, Cand2,
Cand8, CAO, CARB, CAT2, CAT3, CAT6, CAT8, CAX2, CAX3, CAX5, CAX7, CBF1, CBF2, CBF4, CBL10, CBL2, CBL3, CBL5, CBL8, CBL9, CBP20, CBR, CBSX6, CCB3, CCD8,
CcdA, CCL, CCP1, CCR1, CCR2, CCR3, CCS52A2, CCT, CCT1, CDA1, CDC2, CDC20.2, cdc2cAt, CDEF1, CDF1, CDF2, CDF3, CDG1, CDI, CDKB2;2, CDKC;1, CDL1, CDPK1, CDPK2, CDPK9,
CDPMEK, CDS4, CDT1B, CEF, CEJ1, CEL2, CEL3, CEP1, CEP2, CEP3, CER1, CER10, CER3, CERK1, CES, CESA1, CESA2, CESA4, CESA6, CESA9, CF9, CGA1, CGLD27, CH1, CHC1,
CHIA, ChiC, CHL, CHR34, CHR38, CHR4, CHR40, CHX10, CHX12, CHX14, CHX16, CHX18, CHX20, CHX21, CHX23, CHX24, CHX26, CHX9, CIA2, CIB1, cICDH, CID11, CID12, CID8, CID9,
CINV1, CINV2, CIP111, CIPK1, CIPK12, CIPK16, CIPK17, CIPK19, CIPK2, CIPK21, CIPK22, CIPK23, CIPK25, CIPK26, CIPK3, CIPK4, CIPK5, CIPK7, CIPK9, CKB3, CKB4, CKI1, ckl10, ckl12, ckl4,
ckl5, CKL6, ckl7, ckl8, CKS1, CKX3, CKX5, CKX6, CKX7, CLA1, CLASP, CLC-A, CLC-B, CLC-C, CLE1, CLE10, CLE11, CLE12, CLE14, CLE17, CLE18, CLE19, CLE20, CLE21, CLE27,
CLE41, CLE42, CLE43, CLE5, CLE7, CLH2, CLL1, CLPB2, CLPP3, CLPP5, CLT3, CLV3, CM1, CM3, CML11, CML23, CML38, CML42, CMPG1, CMPG2, CMT1, CMT3, CNGC1, CNGC13, CNGC14,
CNGC19, CNGC3, CNGC4, CNGC8, CNI1, CNX1, CNX7, COB, COBL10, COBL2, COBL6, COBL7, COI1, COL4, COL5, COP9, COPT1, COPT3, COPT4, COR15A, COR27, COR413-PM1, COR413-PM2, COR413IM1, COV1,
COX15, CP1, CP12-1, CP29, CP33, CPC, CPI1, CPK13, CPK14, CPK16, CPK17, CPK20, CPK21, CPK23, CPK24, CPK25, CPK29, CPK32, CPK34, CPK4, CPK6, CPL1, CPL5, CPR1, CPSF100,
CPSF160, CPSF30, CPT, cPT9, CPUORF47, CPUORF7, CPZ, CR88, CRC, CRCK2, CRCK3, CRD1, CRF1, CRF10, CRF11, CRF2, CRF3, CRF4, CRF6, CRF7, CRF9, CRK, CRK1, CRK18, CRK19,
CRK2, CRK21, CRK3, CRK36, CRK37, CRK4, CRK40, CRK42, CRK5, CRK7, CRL, CRLK1, CRLK2, CRR2, CRR21, CRR3, CRU2, CRU3, CRY1, CRY3, CS26, CSD2, CSI1, CSLA01, CSLA02,
CSLA07, CSLA10, CSLA11, CSLA14, CSLB02, CSLB03, CSLB04, CSLB06, CSLC04, CSLC12, CSLC6, CSLD4, CSLD6, CSLG1, CSLG2, CSLG3, CSN5B, CSN6A, CSP41A, CSR1, CST, CSTF64, CSTF77, CSY5, CTL2,
CTR1, CUC1, CUC2, CUC3, CUE1, CUL3, CUL4, CVL1, CVP2, CW14, cwINV4, CXE12, CXE17, CXE5, CYB-1, CYC1BAT, CYC3B, CYCA1;1, CYCA2;1, CYCA2;3, CYCA2;4, CYCA3;1, CYCA3;2, CYCA3;3, CYCA3;4,
CYCB2;3, CYCD1;1, CYCD2;1, CYCD3;1, CYCD3;2, CYCD3;3, CYCD4;1, CYCD5;1, CYCD6;1, CYCD7;1, CYCJ18, cycp3;1, CYCP4;1, CYCP4;2, CYCT1;1, CYP38, CYP5, CYP702A3, CYP702A5, CYP702A6, CYP705A1, CYP705A12, CYP705A13, CYP705A2, CYP705A21,
CYP705A24, CYP705A3, CYP705A32, CYP705A4, CYP705A5, CYP706A1, CYP706A3, CYP706A4, CYP706A6, CYP707A1, CYP707A2, CYP707A3, CYP708A1, CYP708A2, CYP709B3, CYP710A1, CYP710A2, CYP710A4, CYP714A2, CYP715A1, CYP716A1, CYP716A2, CYP71A13, CYP71A15, CYP71A16,
CYP71A18, CYP71A20, CYP71A25, CYP71A27, CYP71A28, CYP71B11, CYP71B12, CYP71B13, CYP71B14, CYP71B18, CYP71B20, CYP71B21, CYP71B22, CYP71B23, CYP71B25, CYP71B26, CYP71B28, CYP71B30P, CYP71B35, CYP71B37, CYP71B4, CYP71B5, CYP71B6, CYP71B7, CYP71B8,
CYP722A1, CYP724A1, CYP72A14, CYP72A15, CYP72C1, CYP735A2, CYP77A4, CYP77A6, CYP77B1, CYP78A5, CYP78A6, CYP78A7, CYP78A8, CYP78A9, CYP79A3P, CYP79A4P, CYP79B3, CYP79F1, CYP81D2, CYP81D3, CYP81D6, CYP81F3, CYP81F4, CYP81H1, CYP81K2,
CYP82C2, CYP82F1, CYP83A1, CYP83B1, CYP84A4, CYP86A1, CYP86A4, CYP86A7, CYP86C2, CYP87A2, CYP89A2, CYP89A7, CYP89A9, CYP94B2, CYP94B3, CYP94C1, CYP94D1, CYP96A1, CYP96A10, CYP96A15, CYP96A3, CYP96A4, CYP96A8, CYP96A9, CYP98A3,
CYSD2, CYT1, CYTC-2, CYTOSLEEPER, D6PK, D6PKL2, DA1, DAF1, DAG1, DAR2, DAR3, DAR4, DAW1, DBP1, DCL2, DCP2, DCP5, DCP5-L, DD18, DD46, DDF1, ddf2, DEAR2, DEAR3, DEG11,
DEG15, DEG3, DEG8, DEK1, DEL2, delta-ADR, DELTA-OAT, DELTA-VPE, DER2.2, DES-1-LIKE, DES1, DFB, DFL1, DGD2, DGK1, DGL, DGR1, DGR2, DHNAT2, DI21, DIC3, DIN10, DIN11, DIN2, DIN9,
DIP2, DIR6, DIS2, DJ1F, DL1, DML3, DMR6, DMS11, DMS3, DMT2, DNF, DNMT2, DOF1, DOF2.4, DOF4.3, DOF4.5, DOF6, DOG1, DOT5, DR4, DRB2, DREB26, DRM1, DRNL, DRP3A,
DRP4B, DRS1, DRT111, DSEL, DTX35, DUF 10, DUF9, DUR3, DVL21, DWF1, DWF4, DXPS1, DXPS3, DXR, DYL1, E12A11, EARLI1, EB1B, EBF1, EBF2, EBP, EBS, ECA3, ECHIA, ECS1,
ECT2, ECT4, ECT5, ECT8, EDA1, EDA11, EDA12, EDA16, EDA2, EDA24, EDA31, EDA40, EDA6, EDA8, EDD1, EDF3, EDM2, EDR2, EDS5, eEF-1Bb1, EER4, EFE, EFS, EGL3, EHD1,
EHD2, EIF2, EIF2 GAMMA, EIF4B1, EIF4E, eIF6A, eIFiso4G2, EIL1, EIL2, EIL3, EIN2, EIN3, EIN4, EIR1, ELC, ELF4-L1, ELF4-L3, ELF5A-1, ELF5A-3, ELI3-1, ELI3-2, ELIP1, ELIP2, ELP6, emb1027,
EMB1030, EMB1075, emb1129, emb1138, emb1187, EMB1241, EMB1303, emb1379, emb1441, EMB1444, emb1644, emb1796, emb1967, EMB2016, emb2076, emb2171, EMB2217, EMB2296, EMB2369, emb2386, EMB25, emb2746, EMB2759, EMB2820, EMB3103,
EMB3105, EMB3108, EMB3111, EMB3114, EMB3123, EMB3135, EMB3136, EMB3137, EMB3141, EMB3147, EMB506, EMB975, EME1B, EMF1, EML3, ENDO2, ENODL1, ENODL11, ENODL12, ENODL14, ENODL16, ENODL19, ENODL20, ENODL21, ENT4,
ENT6, ENT7, EOL1, EOL2, EPF2, EPR1, ER, ERCC1, ERD1, ERD14, ERD2, ERD3, ERD4, ERD5, ERD6, ERD7, ERDL6, ERF-1, ERF1, ERF11, ERF13, ERF14, ERF15, ERF3, ERF38,
ERF4, ERF6, ERF7, ERF71, ERF8, ERF9, ERL1, ERL2, ESC, ESE1, ESE2, ESE3, ESL1, ESM1, ESP, ESR1, ETC2, ETFQO, ETO1, ETR1, EXGT-A3, EXL2, EXL3, EXL4, EXL5,
EXL6, EXLA1, EXLB1, EXO, EXO70C1, EXO70D1, EXO70D3, EXO70E1, EXO70F1, EXO70H4, EXO70H5, EXO70H7, EXO70H8, EXP26, EXPA1, EXPA10, EXPA11, EXPA12, EXPA14, EXPA15, EXPA21, EXPA23, EXPA4, EXPA6, EXPA7,
EXPA9, EXPB1, EXPB4, EXPB6, EXT10, EXT11, EXT13, EXT3, EXT4, EXT6, FAB1, FAB1C, FAB1D, FAC1, FAD2, FAD3, FAD6, FAF1, FAF4, FAH1, FAH2, FAMT, FANCM, FAR1, FAR4,
FAR5, FAR6, FAR8, FAS1, FaTA, FATB, FBA1, FBA4, FBA6, FBA8, FBH2, FBH3, FBH4, FBP, FBR12, FBS1, FBS2, FBS3, FBW2, FBX2, FC1, FC2, FD, FD3, FdC2,
FDM1, FDM2, FEI1, FER, FER3, FEZ, FH3, Fh5, FH6, FHY3, FIO1, FIP1, FIS1B, FIS2, FKBP13, FKF1, FLA1, FLA13, FLA18, FLA20, FLA7, FLC, FLP, FLP1, FLS1,
FLS2, FMA, FMO, FMO GS-OX2, FMO GS-OX3, FMO GS-OX4, FMO1, FOLB2, FOLB3, FOLK, FP3, FP6, FPF1, FQR1, FRB1, FRD3, FRK1, FRO8, FRS10, FRU, FRUCT5, FT, FTIP1, FTM1, FTRA1,
FTSH8, ftsh9, FTSZ2-1, FUC1, FUM1, FUR1, FUS3, FUS6, FUT10, FUT12, FUT3, FUT4, FWA, FXG1, FY, FZR2, G-TMT, G18E, G18F, G3Pp1, G3Pp5, G6PD1, G6PD5, G6PD6, GA1,
GA20OX1, GA20OX3, GA20OX4, GA2OX4, GA2OX5, GA2OX6, GA2OX7, GA2OX8, GA3, GA3OX1, GA3OX2, GA3OX3, GAD3, GAE1, GAE5, GAE6, GAI, GALS2, GALS3, GALT1, GAMMA-TIP, GAMMA-VPE, GAMT2, GAPCP-1, GASA4,
GASA5, GASA6, GATA1, GATA11, GATA12, GATA13, GATA16, GATA17, GATA2, GATA20, GATA26, GATA27, GATA29, GATA3, GATA4, GATA5, GATA6, GATA7, GATB, GATL10, GATL3, GATL4, GATL6, GATL7, GAUT1,
GAUT13, GAUT14, GAUT15, GAUT6, GBF1, GBF6, GC2, GC6, GCR1, GCT, GDH2, GDH3, GDPD2, GDPD3, GDPD4, GDU2, GDU3, GDU4, GDU5, GDU6, GDU7, GEK1, GEM, GER3, GEX1,
GF14 PHI, GGH3, GGP1, GGP3, GGPS1, GGPS2, GGT4, GH3.1, GH3.17, GH3.3, GH3.4, GH9A1, GH9A4, GH9B11, GH9B13, GH9B14, GH9B16, GH9B18, GH9B7, GH9B8, GH9C2, GH9C3, GHS1, GID1A, GID1B,
GID1C, GILT, GIP1, GIS, GIS2, GL3, GLC, GlcNAc1pUT1, GLDP1, GLE1, GLIP2, GLIP3, GLK2, GLL22, GLN1.3, GLOX1, GLP6, GLP9, GLR1.1, GLR1.3, GLR2, GLR2.5, GLR2.6, GLR2.7, GLR2.9,
GLR3.3, GLR3.4, GLT1, GLTP3, GLU1, GLX2-1, GLX2-5, GLY1, GLYI4, GLYI8, GME, GMI1, GNC, GOA, GolS10, GolS2, GolS7, GONST4, GONST5, GORK, GOX3, GPAT2, GPAT3, GPAT6, GPDHC1,
GPDHp, GPK1, GPS1, GPT, GPT1, GPX1, GPX2, GPX4, GPX6, GR-RBP2, GRF11, GRF2, GRF3, GRF4, GRF5, GRF6, GRF8, GRF9, GRIK1, GRIK2, GRP14, GRP19, GRP2, GRP2B, GRP4,
GRV2, GRX480, GRXC2, GrxC5, GRXS13, GRXS17, GSH1, GSL04, GSL09, GSL1, GSO1, GSR 1, GSR2, GSTF14, GSTF5, GSTL1, GSTU11, GSTU12, GSTU15, GSTU19, GSTU2, GSTU23, GSTU25, GSTU26, GSTU27,
GSTU5, GSTU6, GSTU8, GSTZ2, GT2, GT72B1, GTE4, GTE7, GTL1, GTR1, GTR2, GulLO2, GulLO3, GulLO6, GulLO7, GUS2, GUS3, GYRB2, GYRB3, HA1, HA11, HA2, HA3, HA8, HAB1,
HAC1, HAC2, HAC4, HAI2, HAK5, HAM2, HAM3, HAM4, HAP8, HAT1, HAT14, HAT2, HAT22, HAT3, HAT9, HB-1, HB-2, HB-3, HB-7, HB-8, HB18, HB21, HB22, HB23, HB24,
HB25, HB30, HB31, HB32, HB33, HB34, HB4, HB40, HB51, HB52, HB53, HB6, HCA2, HCC2, HCF101, HCF109, HCF136, HCF153, HCF208, HCF243, HCF244, HD2B, HD2C, HDA08, HDA15,
HDA7, HDG10, HDG11, HDG2, HDG3, HDG8, HDG9, HDR, HEC2, HEC3, HEMA2, HEMA3, hemb2, HEN1, HERK1, HEXO2, HEXO3, HFR1, HHP1, HHP4, HIK, HINT 2, HIPP21, HIPP25, HIPP27,
HIR1, HIRA, HIS1-3, HIS4, HK1, HK2, HK5, HKL1, HKL3, HKT1, HL, HLS1, HMA1, HMA2, HMA4, HMA5, HMG1, HMG2, HMGB1, HMGB6, HMGS, HMT-1, HO3, HOL1, HON4,
HON5, Hop1, HPL1, HPR3, HPT1, HR1, HR3, HRS1, HS1, HSC70-1, HSD6, HSF4, HSFA1E, HSFA6A, HSFA7A, HSFB4, HSI2, HSL1, HSP17.4, HSP21, HSP70, Hsp70-15, HSP81-3, Hsp81.4, HTA6,
HTA8, HTH, HTR11, HVA22C, HVA22G, HVA22J, HWS, HXK2, HXK3, IAA1, IAA11, IAA12, IAA13, IAA14, IAA15, IAA16, IAA18, IAA19, IAA20, IAA28, IAA30, IAA7, IAA8, IAA9, IAGLU,
IAMT1, IAR3, IBH1, IBR1, IBR10, IBR5, ICK1, ICK3, ICK5, ICK6, ICL, IDA, IDD1, IDD11, IDD12, IDD14, IDD16, IDD2, IDD5, IDD7, IDH-III, IDL2, IDL5, IGMT2, IGMT4,
IGMT5, IKU1, ILA, ILL3, ILL5, ILL6, ILR3, IM, IMD1, IMPA-4, IMPA-5, IMS2, IND, ING1, INH3, INO, INP1, INT2, IP5PI, IP5PII, iPGAM1, IPP1, IPS1, IPT1, IPT2,
IPT3, IPT7, IPT8, IQD1, IQD11, IQD13, IQD14, iqd15, IQD16, IQD19, iqd2, iqd21, IQD25, IQD27, IQD29, Iqd4, IQD6, IRX12, IRX14, IRX3, IRX9-L, IWS2, J11, J3, J8,
JAG, JAL33, JAL34, JAR1, JAZ10, JAZ11, JAZ3, JAZ4, JAZ6, JAZ7, JAZ8, JKD, JLO, JMJ14, JMJ18, JMJD5, JMT, JR1, JRG21, KAC2, KAI2, KAK, KAN, KAN2, KAN3,
KAS III, KAT1, KAT3, KCO1, KCO2, KCO3, KCO6, KCS1, KCS12, KCS13, KCS19, KCS2, KCS21, KCS3, KCS4, KCS5, KCS6, KCS8, KDR, KEG, KELP, KIN11, Kin3, KING1, KIPK,
KIS, KLCR2, KMS1, KNAT1, KNAT2, KNAT3, KNAT4, KNAT5, KNAT6, KNAT7, KNATM, KOR2, KP1, KPL, KRP2, KRP6, KT1, KT2, KT2/3, KTF1, KTI1, KU80, KUF1, KUOX1, KUP10,
KUP11, KUP6, KUP9, LAC16, LAC17, LAC7, LAC8, LACS1, LACS2, LACS3, LACS6, LACS7, LAG1, LAP1, LARP1a, LARP1c, LARP6a, LARP6c, LAS1, LATE, LAX2, LAX3, LBA1, LBD11, LBD15,
LBD16, LBD18, LBD20, LBD25, LBD27, LBD28, LBD29, LBD37, LBD38, LBD40, LBD42, LBD5, LBD7, LBD8, LBO1, LCB1, LCR, LCR11, LCR12, LCR13, LCR16, LCR17, LCR19, LCR24, LCR28,
LCR29, LCR30, LCR32, LCR33, LCR34, LCR35, LCR36, LCR40, LCR41, LCR42, LCR43, LCR46, LCR47, LCR49, LCR5, LCR50, LCR57, LCR59, LCR64, LCR67, LCR68, LCR69, LCR7, LCR76, LCR80,
LCR82, LCR83, LCR84, LCR85, LCV2, LCV3, LDL1, LDL2, LEA18, LEA3, LEA7, LEC1, LEC2, LEJ2, LETM1, LGT5, LGT8, LGT9, LHB1B2, LHCA2, Lhca5, LHCB2.1, LHCB2.2, LHT1, LHT2,
LHT7, LHW, LIG1, LIG6, LINC1, LINC3, LINC4, LNG1, LNG2, LOG1, LOG2, LOG3, LOG6, LOG8, LOG9, LOH2, LOL1, LON2, LON4, LOX1, LOX2, LOX4, LOX5, LOX6, LP1,
LPA1, LPLAT1, LPLAT2, LPP4, LPPepsilon1, LPR1, LpxB, LpxD1, LRB3, LRL1, LRL2, LRR XI-23, LRS1, LRX2, LRX3, LSD1, LSH1, LSH10, LSH3, LSH4, LSMT-L, LSP1, LSU2, LTL1, LTP,
LTP3, LTPG1, LTPG2, LUG, LUL3, LUP1, LUP2, LURE1.1, LURE1.2, LURE1.3, LURE1.4, LURE1.5, LURE1.6, LURP1, LYK3, LYK4, M10, MAC3B, MAD1, MAD2, MAF1, MAF4, MAF5, MAG2, MAKR1,
MAKR2, MAKR3, MAKR4, MAKR5, MAM1, maMYB, MAN1, MAN2, MAP18, MAP65-4, MAP65-5, MAP65-8, MAP65-9, MAP70-1, MAP70-2, MAPKKK15, MAPKKK17, MAPKKK18, MAPKKK19, MAPKKK20, MAPKKK5, MAPR2, MBD1, MBD13, MBD3,
MBD7, MBD8, MBD9, MBF1C, MBP1, MBP2, MBR2, MC3, MC4, MC8, MCD1, MCM2, MCM5, MCT1, MDAR4, MDH, MDHAR, MDO1, MED8, MEE11, MEE14, MEE15, MEE23, MEE3, MEE32,
MEE38, MEE55, MEE57, MEE59, MEE62, MEE66, MEE69, MEE8, MEE9, MEF22, MEF29, MEKK1, MEMB11, MEMB12, MES1, MES10, MES11, MES12, MES17, MES18, MES7, MES9, MET1, MET18, MFP2,
MGDC, MGL, MGP, MGP2, MGT10, MGT5, MHK, MIA40, MIF1, MIF3, MIOX2, MIOX4, MIOX5, MIPS1, MIPS3, MIR156a, MIR156c, MIR156e, MIR157b, MIR157d, MIR158b, MIR159a, MIR159c, MIR160a, MIR160b,
MIR161, MIR162b, MIR164b, MIR164c, MIR165b, MIR166a, MIR166e, MIR166f, MIR167a, MIR168a, MIR168b, MIR169a, MIR169c, MIR169d, MIR169e, MIR169i, MIR171b, MIR171c, MIR172a, MIR172b, MIR173, MIR2111a, MIR319a, MIR319b, MIR390a,
MIR393b, MIR394a, MIR394b, MIR395c, MIR396a, MIR396b, MIR397a, MIR397b, MIR399a, MIR399b, MIR405a, MIR405d, MIR414, MIR417, MIR426, MIR773a, MIR779, MIR826a, MIR830, MIR842, MIR845a, MIR845b, MIR849, MIR857, MIR863,
MIR866, MIR867, MIR868, MIR869, MIRO1, MIZ1, MKK8, MKK9, MKP1, ML1, ML2, ML3, ML4, ML5, MLO1, MLO11, MLO12, MLO13, MLO15, MLO2, MLO3, MLO6, MLO8, MLO9, MLP165,
MLP168, MLP31, MLP423, MMD1, mMDH2, MMH-1, MMT, MMZ2, MMZ3, MNP, MNS3, MO1, MOS11, MOT1, MPC, MPK15, MPK17, MPK20, MPK6, MPK7, MRB1, MRH1, MRL7, MRL7-L, MRN1,
MSBP1, mSFC1, MSH2, MSL10, MSL4, MSL5, MSP2, MSRB2, MSRB6, MSRB9, MSS1, MSS3, MT1C, MTA, MTHFR2, MTM1, MTM2, MTN1, MTO1, MTR4, MUB1, MUG1, MUG7, MUM2, MUR1,
MUR4, MVP1, MYA2, MYB0, MYB1, MYB101, MYB102, MYB104, MYB105, MYB108, MYB109, MYB11, MYB110, MYB112, MYB113, MYB114, MYB116, MYB118, MYB120, MYB122, MYB15, MYB20, MYB22, MYB23, MYB24,
MYB25, MYB26, MYB27, MYB28, MYB29, MYB3, MYB30, MYB305, MYB31, MYB33, MYB34, MYB39, MYB4, MYB43, MYB47, MYB49, MYB50, MYB51, MYB52, MYB54, MYB55, MYB58, MYB59, MYB6, MYB61,
MYB62, MYB66, MYB68, MYB69, MYB7, MYB70, MYB73, MYB74, MYB76, MYB77, MYB78, MYB79, MYB81, MYB83, MYB84, MYB86, MYB87, MYB90, MYB93, MYB95, MYB98, MYBC1, MYBR1, MYC2, MYC3,
MYC4, NAC001, NAC003, NAC007, NAC012, NAC014, NAC019, NAC020, NAC023, NAC025, NAC036, NAC038, NAC041, NAC042, NAC046, NAC047, NAC048, NAC050, NAC057, NAC060, NAC061, NAC065, NAC066, NAC067, NAC069,
NAC070, NAC071, NAC073, NAC074, NAC075, NAC076, NAC077, NAC083, NAC084, NAC088, NAC095, NAC096, NAC097, NAC100, NAC101, NAC103, NAC13, NAC2, NAC3, NAC6, NAD-ME2, NAI1, NAKR1, NAM, NANA,
NAP12, NAP1;3, NAPRT1, NAS4, NAT12, NAT8, NCED2, NCED3, NCED4, NCED5, NCED6, NCLPP7, NCS1, NDA2, NdhT, NDL1, NDPK1, NDR1, NEDD1, NEK2, NEK3, NEK5, NEK6, NERD, NET1A,
NET1B, NET1C, NET3A, NET4A, NF-YA1, NF-YA4, NF-YA5, NF-YA6, NF-YA9, NF-YB1, NF-YB10, NF-YB7, NF-YB8, NF-YC1, NF-YC11, NF-YC3, NF-YC5, NF-YC6, NF-YC7, NF-YC8, NFU3, NFXL1, NGA3, NHD2, NHL1,
NHL25, NHL8, NHO1, NHX1, NHX2, NHX3, NHX4, NIA1, NIA2, NIC3, NIG1, NIK2, NIK3, NIMIN-2, NIMIN1, NIP2;1, NIP4;1, NIP4;2, NIP5;1, NIP7;1, NIR1, NIT1, NIT2, NIT3, NLA,
NLM1, NLP7, NMD3, NMT2, NOGC1, NOP56, NOV, NP2, NP3, NPC2, NPC3, NPC4, NPG1, NPGR2, NPQ1, NPQ6, NPQ7, NPU, NPY5, NQR, NRAMP1, NRAMP2, NRAMP4, NRAMP5, NRP2,
NRPA1, NRPA2, NRPB3, NRPB4, NRPB7, NRPC1, NRPD1A, NRPD1B, NRPD2A, NRT1.1, NRT1.5, NRT1.7, NRT1:2, NRT2.2, NRT2.3, NRT2.4, NRT2.5, NRT2.6, NRT2:1, NSF, NSH3, NSH5, NSP1, NSP3, NSP4,
NST-K1, NST1, NTF2A, NTF2B, NTM1, NTMC2T4, NTRA, NTT, NUB1, NUC, NUDT11, NUDT12, NUDT17, NUDT18, NUDT4, NUDT6, NUDX1, NUDX13, NUDX15, NUDX23, NUDX25, NUP1, NYC1, OASC, OBE2,
OBF5, OBP1, OBP2, OBP3, OBP4, OCT1, OCT3, OCT4, OCT5, OEP37, OEP6, OEP80, OFP1, OFP12, OFP13, OFP15, OFP18, OFP3, OFP7, OFP8, OFP9, OHP, OLEO2, OLEO4, OMR1,
OMT1, OPR3, OPS, OPT1, OPT7, OPT9, ORA59, ORC5, ORG4, ORP1B, ORP1C, ORP1D, ORP2A, ORP2B, ORP3C, ORP4A, ORP4B, ORS1, ORTHL, OS9, OST1, OTLD1, OTP51, OTP80, OTP81,
OTP82, OTS2, OVA4, OVA5, OXP1, OXS2, OXS3, OZF1, OZF2, P1R1, p24delta5, P4H5, P5CS1, P5CS2, PA2, PAA2, PAB1, PAB3, PAB5, PAB8, PAC1, PAD3, PAD4, PAE1, PAF1,
PAH1, PAH2, PAI2, PAL1, PAL2, PAL3, PAN, PANK1, PAO2, PAO4, PAO5, PAP1, PAP10, PAP11, PAP12, PAP14, PAP15, PAP17, PAP18, PAP19, PAP2, PAP21, PAP25, PAP27, PAP3,
PAP6, PAP8, PAPP2C, PAPS3, PAR1, PAR2, PARVUS, PAT1, PATL1, PBB1, PBB2, PBD1, PBL1, PBP1, PBS3, PCAP1, PCFS4, PCK1, PCK2, PCL1, PCME, PCN, PCR11, PCR2, PCS1,
PD1, PDCB1, PDCB4, PDE135, PDE331, PDE337, PDF1, PDF1.3, PDF1.5, PDF2, PDF2.5, PDIL1-3, PDIL1-6, PDIL5-2, PDIL5-3, PDK, PDLP1, PDLP7, PDV2, pEARLI4, PEI1, PEL1, PEL3, PEN1, PEN2,
PEN3, PEPC1, PER4, PER64, PERK1, PERK10, PERK11, PERK12, PERK13, PERK15, PERK3, PERK9, PES1, PES2, PETC, PEX1, PEX10, PEX11B, PEX19-1, PEX4, PEX5, PFA-DSP1, PFA-DSP2, PFA-DSP4, PFA-DSP5,
PFD5, PFK1, PFK5, PFK7, PFN2, PG2, PGA4, PGAZAT, PGI1, PGL1, PGL2, PGL34, PGL5, PGLCT, PGP10, PGR5-LIKE A, PGRL1B, PGSIP1, PGSIP3, PGSIP4, PGSIP8, PGY1, PHB, PHB3, PHB7,
PHF1, PHO1, PHO1;H1, PHO2, PHOS34, PHOT1, Phox2, Phox4, PHR1, PHS1, PHT1;1, PHT1;2, PHT1;3, PHT1;4, PHT1;6, PHT4;3, PHT4;5, PHYA, PHYB, PHYC, PHYE, PI, PI4K GAMMA 1, PI4K GAMMA 7, PIA1,
PID2, PIE1, PIF3, PIL1, PIL2, PIL5, PIN1, PIN4, PIN5, PIN7, PIP, PIP1;4, PIP1B, PIP2;5, PIP2;8, PIP2A, PIP2E, PIP3, PIP5K3, PIP5K9, PIPK10, PIRL2, PIRL3, PIRL4, PIT1,
PK1B, PKDM7D, PKL, PKp3, PKS1, PLA-I{beta]2, PLA2-BETA, PLA2A, PLAT3, PLC1, PLC4, PLC8, PLC9, PLDALPHA2, PLDALPHA3, PLDP2, PLIM2b, PLL1, PLL2, PLL4, PLP1, PLP4, PLP5, PLP6, PLP9,
PLPB, PLR1, PLT1, PLT2, PMAT1, PMD1, PMD2, PMDH1, PME2, PME3, PME31, PME38, PME44, PME61, PME7, PMEI1, PMEPCRA, PMEPCRF, PMSR3, PMT1, PMT5, PMT6, PNG1, PnsB2, PnsB4,
POL, POLD4, POLGAMMA1, POLGAMMA2, PORA, PP2-A11, PP2-A14, PP2-A15, PP2-A3, PP2-A4, PP2-A5, PP2-A6, PP2-A8, PP2-B1, PP2-B11, PP2-B13, PP2-B14, PP2-B15, PP2-B2, PP2A, PP2A-2, PP2A-3, PP2C52, PP5.2, PPa2,
PPa4, PPa5, PPAN, PPC1, PPC2, PPC3, PPC4, PPCK1, PPD1, PPDK, PPH, PPI1, PPI2, pPLAIIIbeta, PPME1, PPOX, PPT1, PPX2, PR1, PR5K, PRA1.F4, PRAF1, PRB1, PRE1, PRE5,
PREP1, PRF1, PRF3, PRK, PRK3, PRK4, PRK6, PRL, PRMT6, PROPEP4, PROPEP6, PRORP3, PROT1, PROT2, PRP1, PRP2, PRP3, PRP4, PRP40A, PRR2, PRR5, PRS, PRS2, PRSL1, PRT1,
PRT6, Prx37, PRXR1, PS2, PSAD-1, PSAE-1, PSAH-1, PSAN, PSAO, PSBY, PSD2, PSD3, PSEUDOSRKA, PSF1, PSK3, PSK4, PSK6, PSKR1, PSKR2, PSRP3/1, PSRP6, PSY, PSY1R, PTAC13, PTAC7,
PTB2, PTF1, PTL, PTM, PTR1, PTR2, PTR3, PTR4, PTR5, PUB12, PUB14, PUB15, PUB17, PUB22, PUB25, PUB26, PUB38, PUB43, PUB45, PUB8, PUB9, PUCHI, PUM10, PUM11, PUM12,
PUM13, PUM15, PUM22, PUM6, PUM7, PUM8, PUP11, PUP18, PUP19, PUP4, PUR2, PUR7, PUT4, PUX1, PUX2, PVA12, PWD, PXMT1, PXY, PYD4, PYE, PYK10, PYL1, PYL12, PYL4,
PYL6, PYR1, QRT1, QRT2, QS, QUA1, QWRF4, QWRF6, QWRF8, RAB1A, RAB28, RAB7A, RABA2c, RABA5a, RABA5E, RABA6a, RABA6b, RABC2A, RABC2b, RABG3A, RABG3B, RABG3d, RAC10, RAC2, RAC3,
RAD4, RAD51B, RALF1, RALFL13, RALFL14, RALFL19, RALFL20, RALFL22, RALFL25, RALFL27, RALFL29, RALFL30, RALFL34, RALFL4, RALFL5, RALFL8, RAN1, RAN3, RAP2.10, RAP2.2, RAP2.4, RAP2.6, Rap2.6L, RAP2.7, RAP2.9,
RAPTOR2, RAS1, RAV1, RAV2, RAX2, RBCS1A, RBCS3B, RbcX1, RBE, RBK1, RBL, RBL13, RBL2, RBL4, RBL7, RBOH F, RBOHB, RBOHD, RBP-DR1, RBP1, RBP47C, RCAR1, RCAR3, RCD1, RCI2A,
RCI2B, RCI3, RD2, RD20, RD21A, RD21B, RD22, RD28, RECA3, RECQ4A, RECQI1, RECQSIM, REF6, REV, REV1, RFC3, RFR1, RGA1, RGD3, RGE1, RGF1, RGF2, RGF3, RGL1, RGL2,
RGP1, RGP2, RGP4, RGXT1, RGXT2, RGXT3, RH8, RHA1, RHA1A, RHA3A, RHA3B, RHC2A, RHD6, RHM3, RHS13, RHS14, RHS18, RHS19, RHS6, RIC10, RIC3, RIC5, RIC6, RIC7, RID2,
RIK, RIN13, RIN2, RING, RING1A, RING1B, RIP2, RIP3, RIPK, RK1, RK3, RKD3, RKF1, RKP, RL2, RL4, RLK1, RLK902, RLM1, RLM3, RLP13, RLP20, RLP21, RLP24, RLP32,
RLP38, RLP4, RLP46, RLP51, RLP55, RLP56, RLP6, RLP9, RLT2, RMA1, RMA2, RMI1, RNR2A, RNS1, RNS2, ROC7, ROH1, ROP2, ROPGAP3, ROPGEF1, ROPGEF10, ROPGEF3, ROPGEF5, ROPGEF6, ROS4,
ROT3, ROT4, ROXY1, RP1, RPA70D, RPB5D, RPK1, RPK2, RPL21C, RPP4, rps15ab, RPT1A, RR1, RR12, RR13, RR19, RR20, RR21, RR22, RR23, RR24, RR3, RR5, RRS1, RRTF1,
RS31, RS41, RSH1, RSH2, RSH3, RSH4, RSL1, RSL2, RSR4, RSZ22, RSZ22a, RTE1, RTFL11, RTFL12, RTFL16, RTFL17, RTFL18, RTFL2, RTFL20, RTFL21, RTFL3, RTFL4, RTFL5, RTFL6, RTFL7,
RTFL8, RTL1, RTNLB13, RTNLB3, RTV1, RUB3, RUL1, RUP2, RUS1, RUXF, RVE1, RVE2, RWP1, SAB, SAC51, SAD2, SADHU1-2, SADHU3-1, SADHU3-2, SADHU5-2, SADHU8-1, SADHU9-1, SAE2, SAG13, SAG21,
SAG29, SAH7, SAHH2, SAL2, SAM-2, SAP, SAP130a, SAP5, SAP7, SAPX, SAR1B, SAR2, SARK, SAT32, SAUR15, SAUR21, SAUR23, SAUR9, SBE2.2, SBT1.3, SBT3.5, SBT4.12, SBT4.13, SBT5.4, SC3,
SCA3, SCAB1, SCAMP2, SCAMP3, SCD1, SCE1, SCL1, SCL13, SCL14, SCL3, SCL5, SCL8, SCN1, SCO1, SCO3, scpl10, SCPL12, SCPL13, scpl20, scpl22, scpl23, SCPL27, scpl3, scpl31, SCPL32,
scpl33, SCPL34, scpl35, scpl38, scpl39, scpl40, SCPL43, scpl44, SCPL45, scpl46, scpl48, SCPL51, SCPL9, SCRL1, SCRL10, SCRL11, SCRL12, SCRL16, SCRL17, SCRL18, SCRL19, SCRL20, SCRL21, SCRL23, SCRL24,
SCRL25, SCRL8, SCRM2, SCY2, SD2-5, SDE3, SDE5, SDG14, SDG2, SDG21, SDG29, SDN1, SDR2, SDT, SEC14, SEC15B, SEC1B, SEC3A, SEC6, SEC61 BETA, SEC8, SECA2, SEH, SEH1H, SEP3,
SEP4, SERAT2;1, SERAT2;2, SERAT3;2, SERK2, SERK5, SERPIN1, SESA2, SESA4, SETH3, SEU, SEX1, SFH3, SFP1, SFP2, SFR6, SGA2, SGF29b, SGP1, SGP2, SGR4, SGR5, SGS3, SGT, SGT1A,
SGT1B, SHA1, SHB1, SHI, SHL1, SHM2, SHM4, SHN1, SHR, SHS1, SHY2, SIB1, SIB2, SIGA, SIGC, SIM, SIP1, SIP1;2, SIP2, SIP4, SIS, SK 11, SK1, SK11, SK14,
SK9, SKD1, SKIP2, SKOR, SKP1, SKP2A, SKP2B, SKS1, sks12, sks13, sks14, sks16, sks4, sks5, SKS6, sks9, SKU5, SLAH3, SLAH4, SLD1, SLK1, SLK2, SLP3, SLT1, SLY1,
SLY2, SMAP1, SMC6A, SMG7, SMO1-1, SMO1-2, SMT1, SMT2, SMZ, SNF4, SNF7.2, SNL3, SNL4, SNL5, SNOR77, SnRK1.3, SNRK2.2, SNRK2.3, SNRK2.4, SNRK2.9, SOB3, SOB5, SOBIR1, SOG1, SOL1,
SOM, SON1, SOS2, SOS3, SOS4, SOT16, SP1L1, SP1L3, SP1L4, SP1L5, SPA1, SPA2, SPA4, SPC98, SPCH, SPDS2, SPH1, SPI, SPK1, SPL1, SPL10, SPL12, SPL2, SPL3, SPL4,
SPL5, SPL7, SPL8, SPL9, SPP1, SPPL2, SPPL4, SPPL5, SPS2, SPX2, SPY, SQD1, SQD2, SQE2, SQE6, SQP1, SQP2, SQS1, SR1, SRC2, SRF3, SRF7, SRG3, SRO1, SRO2,
SRO3, SRP3, SRS2, SRS4, SRS5, SRS7, SS1, SS2, SS3, SSL1, SSL2, SSP, SSP4, SSP4b, ST2A, ST2B, ST4B, STI, STIPL1, STK, STL2P, STM, STN7, STOP1, STP1,
STP11, STP12, STP2, STP6, STRS1, STY2, STY8, SUA, SUB, SUB1, SUC1, SUC2, SUE4, SULTR1;1, SULTR1;3, SULTR2;1, SULTR3;1, SULTR3;2, SULTR3;4, SULTR3;5, SUO, SUP, SUS1, SUS4, SUT2,
SUVH1, SUVH4, SUVH5, SUVH7, SUVH9, SUVR1, SUVR5, SVB, SVL1, SVR1, SWC2, SWEET11, SWEET12, SWEET16, SWEET17, SWEET2, SWEET3, SWEET4, SWEET7, SWEET8, SWEET9, SWEETIE, SWI1, SWP, SYCO ARATH,
SYN2, SYN4, SYP124, SYP125, SYP32, SYP43, SYP52, SYP72, SYTA, SYTC, SZF1, TAA1, TAAC, TAC1, TADA, TAF2, TAF5, TAG1, TAS1B, TAS3, TASIR-ARF, TAT3, TAT7, TBL13, TBL16,
TBL19, TBL22, TBL25, TBL26, TBL27, TBL34, TBL35, TBL37, TBL39, TBL41, TBL42, TBP1, TCH4, TCL1, TCP1, TCP12, TCP14, TCP15, TCP16, TCP2, TCP20, TCP3, TCP4, TCP8, TCX2,
TDR1, TDT, TED4, TEJ, TEL1, TEM1, TES, TET12, TET15, TET3, TET4, TET5, TET8, TFL2, TGA1, TGA7, TGG2, TH7, TH9, THAS1, THI1, THO5, THO7, TI2, TIC,
Tic20-IV, TIC55-II, TIM17-2, TIM17-3, TIM50, TIM9, TINY2, TIP1, TIP2, TIP4;1, TIR1, TK1a, TK1b, TKI1, TKPR2, TL29, TLL1, TLP1, TLP10, TLP11, TLP18.3, TLP2, TLP3, TLP4, TLP5,
TLP6, TLP7, TMK1, TMKL1, TMN6, TMT1, tny, TOC159, TOC64-III, TOE3, TOM1, TOM20-4, TOM22-V, TOM2A, TOM3, TOPP2, TOPP4, TOPP5, TOPP7, TOPP8, TOR, TPD1, TPK1, TPL, TPP,
TPPB, TPPD, TPPE, TPPF, TPPG, TPPH, TPPJ, TPR1, TPR13, TPR2, TPR7, TPS03, TPS04, TPS1, TPS10, TPS11, TPS14, TPS2, TPS3, TPS5, TPS8, TPS9, TPX2, TRB1, TRE1,
TRFL1, TRFL2, TRFL5, TRH1, TRI, TRM12, TRM17, TRM19, TRM21, TRM22, TRM24, TRM25, TRM26, TRM27, TRM28, TRM34, TRM4, TRM5, TRN1, TRN2, TRY, TSA1, TSB1, TSD2, TSF,
TSM1, TSO1, TSO2, TT1, TT10, TT16, TT2, TT5, TT7, TTL1, TTL2, TTL3, TTL4, TTN5, TTN8, TUA1, TUA4, TUA5, TUB1, TUB2, TUB3, TUB4, TUB8, Tudor2, TWD1,
ty2, TZP, U1-70K, U11/U12-31K, U1A, U2.2, U49.1, UBA1A, UBC10, UBC13, UBC22, UBC23, UBC25, UBC26, UBC29, UBC30, UBC31, UBC34, UBC4, UBC5, UBC7, UBL5, UBP10, UBP11, UBP12,
UBP13, UBP14, UBP16, UBP18, UBP19, UBP1A, UBP1B, UBP2, UBP20, UBP21, UBP25, UBP3, UBP4, UBP5, UBP8, UBP9, UBQ10, UBQ12, UBQ14, UCC3, UCL1, UCNL, UCP5, UDG4, UFO,
UGD2, UGE2, UGE3, UGP1, UGT71B5, UGT71B8, UGT72B3, UGT72E1, UGT72E2, UGT73B5, UGT73C1, UGT73C6, UGT73D1, UGT74B1, UGT74D1, UGT74F1, UGT74F2, UGT78D2, UGT78D3, UGT84A3, UGT84A4, UGT84B1, UGT85A1, UGT85A2, UGT85A7,
UK/UPRT1, UKL2, ULP1D, UMAMIT1, UMAMIT10, UMAMIT11, UMAMIT12, UMAMIT13, UMAMIT14, UMAMIT16-psi, UMAMIT17, UMAMIT19, UMAMIT20, UMAMIT22, UMAMIT23, UMAMIT24, UMAMIT25, UMAMIT26, UMAMIT29, UMAMIT30, UMAMIT31, UMAMIT32, UMAMIT33, UMAMIT35, UMAMIT38,
UMAMIT41, UMAMIT42, UMAMIT44, UMAMIT45, UMAMIT47, UMAMIT8, UND, UNE1, UNE12, UNE16, UNE2, UNE4, UNE7, UPL4, UPL5, UPL7, UPS5, UREF, URO, USPL1, UTR2, UVH3, UVR8, UXS3, UXS5,
VAG2, VAL3, VAMP724, VAMP728, VAR3, VATG3, VCL1, VDAC3, VEL1, VEL2, VEL3, VEP1, VFB1, VFB2, VFB3, VGDH1, VGDH2, VGT1, VHA-A1, VHA-A2, VHA-A3, VIM1, VIM2, VIM3, VIM4,
VIN3, VIP4, VIP5, VLN2, VLN4, VOZ1, VPS15, VPS2.2, VPS22, VPS24.1, VPS24.2, VPS28-2, VPS34, VPS35B, VPS41, VPS60.2, VRN5, VSP1, VSP2, VSR2, VSR6, VTC2, VTE5, WAG2, WAK3,
WAT1, WAVH1, WAVH2, WCRKC1, WDL1, WDR5a, WEB1, WEE1, WES1, WHY3, WIP3, WIP4, WLIM1, WLIM2a, WNK1, WNK2, WNK3, WNK7, WNK8, WNK9, WOL, WOX1, WOX11, WOX12, WOX13,
WOX2, WOX4, WPP1, WPP2, WPP3, WR3, WRI1, WRI4, WRKY11, WRKY13, WRKY14, WRKY15, WRKY17, WRKY2, WRKY21, WRKY23, WRKY27, WRKY3, WRKY30, WRKY35, WRKY36, WRKY38, WRKY39, WRKY4, WRKY40,
WRKY42, WRKY46, WRKY47, WRKY49, WRKY53, WRKY54, WRKY55, WRKY57, WRKY6, WRKY61, WRKY65, WRKY67, WRKY69, WRKY7, WRKY71, WRKY72, WRKY74, WRKY8, WRKY9, WRR4, WSD1, WSIP2, WUS, WVD2, XBAT31,
XBAT32, XBAT35, XDH2, XERICO, XGD1, XI-I, XIA, XIB, XIJ, XIK, XK-2, XLG2, XLG3, XND1, XPB1, XPB2, XPO1A, XPO1B, XRCC2, XRCC4, XRI1, XRN4, XTH12, XTH16, XTH2,
XTH20, XTH21, XTH25, XTH26, XTH28, XTH30, XTH31, XTH32, XTH4, XTH7, XYL1, XYL4, XYLT, XYP1, XYP2, YAB2, YAB3, YAB5, YDA, YLMG1-1, YLMG1-2, YLS7, YSL2, YSL3, YSL6,
YSL7, YUC1, YUC10, YUC2, YUC3, YUC4, YUC5, YUC6, YUC8, YUC9, YY1, Z-ISO, ZAP1, ZAT, ZAT11, ZCF37, ZF1, ZF14, ZFN1, ZFN2, ZFN3, ZFP1, ZFP2, ZFP3, ZFP4,
ZFP5, ZFP7, ZFP8, ZIFL2, ZIM, ZIP10, ZIP11, ZIP3, ZIP4, ZIP5, ZIP7, ZIP8, ZPR1, ZPR3, ZPR4, ZTL, ZW18, ZW2
